GO term: negative regulation of translation
Species: Mus musculus
Database: Gene Ontology annotations
Description: Any process that stops, prevents, or reduces the frequency, rate or extent of the chemical reactions and pathways resulting in the formation of proteins by the translation of mRNA or circRNA.
Identifier: GO:0017148
Synonyms: down regulation of protein biosynthetic process; down-regulation of protein biosynthetic process; downregulation of protein biosynthetic process; negative regulation of protein anabolism; negative regulation of protein biosynthesis; negative regulation of protein biosynthetic process
Parent terms: is a regulation of translation; is a negative regulation of gene expression; is a negative regulation of protein metabolic process
Regulates: negatively regulates translation
Child terms with annotated genes: negative regulation of translation in response to stress (14); miRNA-mediated gene silencing by inhibition of translation (27); negative regulation of translational elongation (8); negative regulation of translational initiation (47); negative regulation of mitochondrial translation (1); negative regulation of cytoplasmic translation (16)
Aspect: biological process
Evidence codes: IBA biological aspect of ancestor; IDA direct assay; IEA electronic annotation; IGI genetic interaction; IMP mutant phenotype; ISO sequence orthology; ISS sequence or structural similarity

Genes annotated directly (40):
- Lin28a (lin-28 homolog A): involved in, IDA PMID:23102813
- Igf2bp2 (insulin-like growth factor 2 mRNA binding protein 2): involved in, IMP (has input Ucp1) PMID:25863250
- Ybx2 (Y box protein 2): acts upstream of or within, IDA PMID:15665108
- Tia1 (cytotoxic granule-associated RNA binding protein 1): acts upstream of or within, IMP PMID:10921895 | involved in, IDA PMID:16227602
- Mir448 (microRNA 448): acts upstream of or within, IDA PMID:20719859 | involved in, IEA
- Eif4enif1 (eukaryotic translation initiation factor 4E nuclear import factor 1): acts upstream of or within, IMP (occurs in cerebral cortex; negatively regulates translation) PMID:25456498 | involved in, ISS; IBA; IEA; ISO
- Patl2 (protein associated with topoisomerase II homolog 2 (yeast)): acts upstream of or within, ISO PMID:20826699 | involved in, ISS; IBA
- Gigyf2 (GRB10 interacting GYF protein 2): acts upstream of or within, ISO | involved in, ISO
- Mrpl13 (mitochondrial ribosomal protein L13): involved in, IBA
- Fxr1 (FMR1 autosomal homolog 1): involved in, IDA PMID:25456134 | acts upstream of or within, IDA PMID:15548538
- Grb7 (growth factor receptor bound protein 7): involved in, IMP PMID:18273060
- Caprin1 (cell cycle associated protein 1): acts upstream of or within, ISO | involved in, ISS; ISO; IEA
- Nanos1 (nanos C2HC-type zinc finger 1): involved in, IBA; IEA; ISO
- Eprs1 (glutamyl-prolyl-tRNA synthetase 1): involved in, IDA PMID:23071094; IEA; ISO
- Ybx1 (Y box protein 1): involved in, ISS
- Celf1 (CUGBP, Elav-like family member 1): acts upstream of or within, IDA (occurs in neuroblast (sensu Vertebrata); has input Elavl4; has input Elavl4; has input Elavl4) PMID:32245946; IMP (has input Elavl4; has input Elavl4; has input Elavl4) PMID:32245946; IMP (occurs in neuroblast (sensu Vertebrata); has input Elavl4; has input Elavl4; has input Elavl4) PMID:32245946
- Paip2b (poly(A) binding protein interacting protein 2B): acts upstream of or within, ISO PMID:16804161 | involved in, IBA
- Zar1l (zygote arrest 1-like): involved in, IDA PMID:31598710; IBA; IEA
- Patl1 (protein associated with topoisomerase II homolog 1 (yeast)): acts upstream of or within, ISO PMID:20826699 | involved in, IBA
- Cpeb3 (cytoplasmic polyadenylation element binding protein 3): acts upstream of or within, IMP (negatively regulates translation) PMID:17024188 | involved in, IDA PMID:17024188; IDA PMID:26074071; ISO
- Qki (quaking, KH domain containing RNA binding): involved in, IDA PMID:21253564; IMP PMID:31868295; IDA PMID:20956316; IDA PMID:29021242; 1 more
- Nanos3 (nanos C2HC-type zinc finger 3): involved in, IBA; ISO
- Mir7b (microRNA 7b): acts upstream of or within, IDA PMID:17028171
- Rpl13a (ribosomal protein L13A): involved in, IDA PMID:23071094; IBA; IEA; ISO
- Serbp1 (serpine1 mRNA binding protein 1): involved in, IDA PMID:34815424; ISS; IEA; ISO
- Ddx6 (DEAD-box helicase 6): involved in, ISS; IBA; IEA; ISO
- Eif2ak3 (eukaryotic translation initiation factor 2 alpha kinase 3): acts upstream of or within, IMP PMID:10882126; IGI with Eif2ak4 PMID:16176978; IMP PMID:16176978; IDA PMID:9930704 | involved in, IMP PMID:12610133; IBA
- Gapdh (glyceraldehyde-3-phosphate dehydrogenase): involved in, IDA PMID:23071094; ISO
- Zar1 (zygote arrest 1): involved in, IDA PMID:31598710; IDA PMID:36264786; IBA; IEA
- Nanos2 (nanos C2HC-type zinc finger 2): involved in, IBA; IEA; ISO
- Rida (reactive intermediate imine deaminase A homolog): involved in, ISS; IBA; ISO
- Paip2 (polyadenylate-binding protein-interacting protein 2): acts upstream of or within, IMP (negatively regulates translation; has input Camk2a) PMID:23622065; ISO PMID:16804161 | involved in, IBA
- Ilf3 (interleukin enhancer binding factor 3): involved in, IMP PMID:21123651
- Cnot10 (CCR4-NOT transcription complex, subunit 10): involved in, IBA
- Mir7116 (microRNA 7116): acts upstream of or within positive effect, IDA (has input Tnf) PMID:28543680
- Eif2ak2 (eukaryotic translation initiation factor 2-alpha kinase 2): involved in, IBA; IEA; ISO
- Mir1a-1 (microRNA 1a-1): acts upstream of or within, IDA PMID:19188439
- Fmr1 (fragile X messenger ribonucleoprotein 1): involved in, IDA PMID:14613971; IMP PMID:27666021; ISO
- Eif4e (eukaryotic translation initiation factor 4E): acts upstream of or within, IMP (occurs in cerebral cortex; negatively regulates translation) PMID:25456498
- Eif2ak4 (eukaryotic translation initiation factor 2 alpha kinase 4): acts upstream of or within, IGI with Eif2ak3 PMID:16176978

Genes annotated directly: involved in, ISO; IEA (6):
Inpp5e, Rack1, Cpeb1, Rgs2, Rara, Ireb2

Genes annotated directly: involved in, ISS; ISO (4):
- Ddx3x (DEAD box helicase 3, X-linked)
- Helz (helicase with zinc finger domain)
- Pus7 (pseudouridylate synthase 7)
- Wt1 (WT1 transcription factor)

Genes annotated directly: involved in, IEA (11):
- Pura (purine rich element binding protein A)
- Zfp36l2 (zinc finger protein 36, C3H type-like 2)
- Zfp36l1 (zinc finger protein 36, C3H type-like 1)
- Cyfip1 (cytoplasmic FMR1 interacting protein 1)
- Cirbp (cold inducible RNA binding protein)
- Aco1 (aconitase 1)
- Samd4b (sterile alpha motif domain containing 4B)
- Zfp36l3 (zinc finger protein 36, C3H type-like 3)
- Purb (purine rich element binding protein B)
- Samd4 (sterile alpha motif domain containing 4)
- Dhfr (dihydrofolate reductase)

Genes annotated directly: involved in, ISO (17):
Gapdhrt2, Syncrip, Eif4ebp1, Rgn, Eif4a3l1, Otud6b, Gapdhrt, Prkca, Gzmc, Eif4a3l2, Xrn1, Eif4a3, Prkch, Gzmb, Mvk, Zfp36, Rnf139

Genes annotated directly: acts upstream of or within, ISO (4):
- Eif4e2 (eukaryotic translation initiation factor 4E member 2)
- Epha4 (Eph receptor A4)
- Ogt (O-linked N-acetylglucosamine (GlcNAc) transferase (UDP-N-acetylglucosamine:polypeptide-N-acetylglucosaminyl transferase))
- Prmt1 (protein arginine N-methyltransferase 1)

Genes annotated directly: involved in, ISS; IEA; ISO (8):
Btg2, Dhx36, Enc1, Ifrd2, Larp1, Lsm14a, Rbm4, Tob1

Genes annotated directly: involved in, IEA; ISO (13):
Calr, Cnot1, Dapk1, Dapk3, Igf2bp1, Igfbp5, Nucleolin, Pcif1, Prg3, Rps3, Shmt1, Trim71, Tyms

Further genes annotated to more specific terms (77):
Akt1s1, Atxn3, Malsu1, Depdc5, Prkaa2, Zfp598, Ang3, Ago1, Nprl2, Rraga, Rnh1, Dnajc3, Eif4g1, Mirlet7b, Mir143, Ang2, Dapl1, Limd1, Ywhag, Mir186, Ago2, Ang, Cpeb2, Pml, Mir875,
Lamtor1, Tsc2, Parp16, Ago4, Eif4ebp2, Alkbh3, Mir135a-1, Rbm24, Mir9-1, Mirlet7g, Gpr155, Rnf152, Rragc, Sesn2, Cpeb4, Prkaa1, Eif2s1, Habp4, Shfl, Htatip2, Ago3, Ajuba, Hhex, Usp4, Scrib,
Rheb, Tnrc6b, Gigyf1, Dap, Map3k20, Ang5, Wdr24, Eif4ebp3, Bank1, Eif6, Akt1, Unk, Tpr, Nmnat2, Tnrc6a, Srp9, Bc1, Mir125a, Mtor, Ang4, Ang6, Samtor, Wtip, Rptor, Mir3960,
Plxnb2, Mir1247
